Organism: Mus musculus
Source: MSigDB 2026.2.Mm, Mammalian Phenotype Ontology

Members (5):
Trp63, Gli2, Irf6, Nog, Col19a1

Gene list: MP_ABNORMAL_ESOPHAGUS_DEVELOPMENT
aberrant formation of the part of the digestive canal through which food passes from the pharynx to the stomach
Exact source: MP:0003160
